# resistance to chemicals: decreased (pramocaine)

Organism: Saccharomyces cerevisiae S288C
Source: Saccharomyces Genome Database phenotype annotations

Genes whose perturbation gives this phenotype (14):
- GCN3 (translation initiation factor eIF2B subunit alpha): null, homozygous diploid, systematic mutation set PMID:24360837
- STB1 (Stb1p): null, heterozygous diploid, systematic mutation set PMID:14718172
- GCN20 (putative AAA family ATPase GCN20): null, homozygous diploid, systematic mutation set PMID:24360837
- BZZ1 (Bzz1p): null, heterozygous diploid, systematic mutation set PMID:14718172
- ERG2 (C-8 sterol isomerase ERG2): null, heterozygous diploid, systematic mutation set PMID:14718172
- YPR089W (uncharacterized protein): null, homozygous diploid, systematic mutation set PMID:24360837
- ARO5 (Aro5p): null, homozygous diploid, systematic mutation set PMID:24360837
- GCS1 (GTPase-activating protein GCS1): null, homozygous diploid, systematic mutation set PMID:24360837
- YDR008C: null, homozygous diploid, systematic mutation set PMID:24360837
- GCN4 (amino acid starvation-responsive transcription factor GCN4): null, homozygous diploid, systematic mutation set PMID:24360837
- APM1 (Apm1p): null, heterozygous diploid, systematic mutation set PMID:14718172
- GCN2 (serine/threonine-protein kinase GCN2): null, homozygous diploid, systematic mutation set PMID:24360837
- SET6 (Set6p): null, heterozygous diploid, systematic mutation set PMID:24360837
- ARO3 (3-deoxy-7-phosphoheptulonate synthase ARO3): null, homozygous diploid, systematic mutation set PMID:24360837

Parent terms: is a resistance to chemicals: decreased
